European brown hare syndrome virus GD: curated Gene Ontology annotations
Source: UniProt-GOA
Evidence codes: ISS sequence or structural similarity

ribonucleoside triphosphate phosphatase activity (molecular function, GO:0017111)
- ORF1 (Genome polyprotein): enables, ISS
